# Early-Onset Sarcoidosis

Organism: Homo sapiens
Source: Rat Genome Database disease ontology annotations
Evidence codes: IAGP association of genotype and phenotype

Genes annotated directly (1):
- NOD2 (nucleotide binding oligomerization domain containing 2): IAGP from ClinVar; IAGP from ClinVar PMID:11385576; IAGP from ClinVar PMID:11875755; 9 more

Identifier: DOID:9002517
Parent terms: is a sarcoidosis
Child terms with annotated genes: Blau syndrome (1)
